U5 snRNP
Xenopus tropicalis, Gene Ontology annotations

A ribonucleoprotein complex that contains small nuclear RNA U5, a heptameric ring of Sm proteins, as well as several proteins that are unique to the U5 snRNP, most of which remain associated with the U5 snRNA both while the U5 snRNP is free or assembled into a series of spliceosomal complexes.

Identifier: GO:0005682
Synonyms: snRNP U5
Parent terms: is a spliceosomal snRNP complex
Aspect: cellular component
Evidence codes: IBA biological aspect of ancestor; IEA electronic annotation

Genes annotated directly (5):
- cd2bp2 (CD2 (cytoplasmic tail) binding protein 2): part of, IEA; IBA
- snrnp40 (small nuclear ribonucleoprotein, U5 40kDa subunit): part of, IEA
- snrpe (small nuclear ribonucleoprotein polypeptide E): part of, IEA; IBA
- txnl4a (thioredoxin like 4A): part of, IEA
- txnl4b (thioredoxin like 4B): part of, IEA; IBA

Genes annotated directly: part of, IBA (6):
- prpf18 (pre-mRNA processing factor 18)
- snrpb (small nuclear ribonucleoprotein polypeptides B and B1)
- prpf8 (pre-mRNA processing factor 8)
- snrpd1 (small nuclear ribonucleoprotein D1 polypeptide)
- snrpd2 (small nuclear ribonucleoprotein D2 polypeptide)
- snrpg (small nuclear ribonucleoprotein polypeptide G)
